Gene list: Glial cell differentiation
Species: Homo sapiens
Database: Harmonizome dataset WikiPathways Pathways 2024
Description: The process in which a relatively unspecialized cell acquires the specialized features of a glial cell. (Gene Ontology, GO_0010001)
Link: https://www.wikipathways.org/pathways/WP2276.html
Set type: pathway
Association: protein-pathway associations from curated pathways
Measurement: association by literature curation

Genes (7):
- CNP (2',3'-cyclic nucleotide 3' phosphodiesterase)
- GAP43 (growth associated protein 43)
- MAG (myelin associated glycoprotein)
- MBP (myelin basic protein)
- MSN (moesin)
- PLP1 (proteolipid protein 1)
- TPPP (tubulin polymerization promoting protein)
